Oligodendrocyte Differentiation (GO:0048709)
Homo sapiens, Enrichr library GO Biological Process 2026

Set type: genes annotated to a Gene Ontology biological process
Resource: http://www.geneontology.org/

Genes (20):
- HES5 (hes family bHLH transcription factor 5)
- NSUN5 (NOP2/Sun RNA methyltransferase 5)
- SOX9 (SRY-box transcription factor 9)
- EIF2B1 (eukaryotic translation initiation factor 2B subunit alpha)
- TPPP (tubulin polymerization promoting protein)
- MYRF (myelin regulatory factor)
- CADM4 (cell adhesion molecule 4)
- EIF2B5 (eukaryotic translation initiation factor 2B subunit epsilon)
- CDK5 (cyclin dependent kinase 5)
- SOX13 (SRY-box transcription factor 13)
- EIF2B3 (eukaryotic translation initiation factor 2B subunit gamma)
- SOX8 (SRY-box transcription factor 8)
- PTPRZ1 (protein tyrosine phosphatase receptor type Z1)
- SOX10 (SRY-box transcription factor 10)
- SHH (sonic hedgehog signaling molecule)
- EIF2B4 (eukaryotic translation initiation factor 2B subunit delta)
- SOX6 (SRY-box transcription factor 6)
- MIOS (meiosis regulator for oocyte development)
- EIF2B2 (eukaryotic translation initiation factor 2B subunit beta)
- SLC8A3 (solute carrier family 8 member A3)
